Organism: Candidozyma auris
Source: Gene Ontology annotations
Aspect: biological process
Evidence codes: IEA electronic annotation

Genes annotated directly (3):
- CJI97_005389: acts upstream of or within, IEA
- B9J08_002644: acts upstream of or within, IEA
- B9J08_005305: acts upstream of or within, IEA

Further genes annotated to more specific terms (1):
B9J08_000230

GO term: tRNA thio-modification
The addition a sulfur atom to a nucleotide in a tRNA molecule.
Identifier: GO:0034227
Synonyms: tRNA thiolation
Parent terms: is a tRNA modification
Child terms with annotated genes: tRNA wobble position uridine thiolation (1)
